Organism: Canis lupus familiaris
Source: Gene Ontology annotations
Aspect: biological process
Evidence codes: IBA biological aspect of ancestor; IEA electronic annotation

Genes annotated directly (2):
- LGI3 (leucine rich repeat LGI family member 3): involved in, IBA; IEA
- RALA (RAS like proto-oncogene A): involved in, IBA; IEA

Genes annotated directly: involved in, IEA (4):
HAP1, RAB3D, STX4, TPCN2

Genes annotated directly: involved in, IBA (4):
RAB37, RAB33B, RAB26, SEPTIN1

Further genes annotated to more specific terms (85):
A0A8I3NAH0 A0A8I3Q5I0 ADORA3 ANXA1 ATP13A2 CACNA1I CADPS CADPS2 CASK CBARP CCR2 CD177 CHMP2A CSPG5 DOC2A DOC2B DTNBP1 DVL1 EXPH5 F2RL1 FBXL20 FBXO45 FERRY3 FES FGB
FGG FGR GPR151 HGS IL1RAPL1 ITGAM LAMP1 LOC489080 LRRK2 MC5R MICAL1 NLGN1 PDPK1 PLA2G3 PREPL PRKCB PRKCG PRKN RAB27A RAB3A RAB5A RAB9A RAC2 RAP1A RIMS1
RIMS2 RIMS3 RIMS4 RPH3A RPH3AL RUFY4 SCAMP5 SDC1 SDC4 SLC4A8 SNAPIN SNCA SNX4 SPHK2 SPI1 STAM STXBP1 STXBP3 SV2B SV2C SYK SYN1 SYT10 SYT11 SYT13
SYT2 SYT3 SYT4 SYT6 SYT7 SYT8 SYTL4 TSG101 VPS4A ZP3

GO term: regulation of exocytosis
Any process that modulates the frequency, rate or extent of exocytosis.
Identifier: GO:0017157
Parent terms: is a regulation of vesicle-mediated transport; is a regulation of secretion by cell
Regulates: regulates exocytosis
Child terms with annotated genes: negative regulation of exocytosis (10); positive regulation of exocytosis (39); regulation of regulated secretory pathway (64); regulation of constitutive secretory pathway (2); regulation of exosomal secretion (9)
